# Preeclampsia ORPHA:275555

Organism: Homo sapiens
Source: Enrichr library Orphanet Augmented 2021
Set type: genes associated with a disease
Resource: http://www.orphadata.org/

Genes (103):
- VWC2 (von Willebrand factor C domain containing 2)
- MGAT4C (MGAT4 family member C)
- NRXN1 (neurexin 1)
- SHPRH (SNF2 histone linker PHD RING helicase)
- KALRN (kalirin RhoGEF kinase)
- AKAP6 (A-kinase anchoring protein 6)
- TRMT9B (tRNA methyltransferase 9B (putative))
- FTO (FTO alpha-ketoglutarate dependent dioxygenase)
- RPAP2 (RNA polymerase II associated protein 2)
- FAM228B (family with sequence similarity 228 member B)
- KANSL1L (KAT8 regulatory NSL complex subunit 1 like)
- UBN2 (ubinuclein 2)
- CAPS2 (calcyphosine 2)
- DMD (dystrophin)
- MPPED2 (metallophosphoesterase domain containing 2)
- STK33 (serine/threonine kinase 33)
- ADAMTSL3 (ADAMTS like 3)
- RYR3 (ryanodine receptor 3)
- TECRL (trans-2,3-enoyl-CoA reductase like)
- PPP1R12B (protein phosphatase 1 regulatory subunit 12B)
- CORIN (corin, serine peptidase)
- LRP2BP (LRP2 binding protein)
- PLN (phospholamban)
- ITIH5 (inter-alpha-trypsin inhibitor heavy chain 5)
- MYLK3 (myosin light chain kinase 3)
- COL6A6 (collagen type VI alpha 6 chain)
- CACNB2 (calcium voltage-gated channel auxiliary subunit beta 2)
- RGS5 (regulator of G protein signaling 5)
- ANGPT2 (angiopoietin 2)
- PEAK1 (pseudopodium enriched atypical kinase 1)
- C8orf34 (chromosome 8 open reading frame 34)
- SUGT1 (SGT1 assembly cochaperone of MIS12 kinetochore complex)
- EFCAB6 (EF-hand calcium binding domain 6)
- MIPOL1 (mirror-image polydactyly 1)
- ZSCAN30 (zinc finger and SCAN domain containing 30)
- WDPCP (WD repeat containing planar cell polarity effector)
- HIF3A (hypoxia inducible factor 3 subunit alpha)
- TTN (titin)
- PIAS2 (protein inhibitor of activated STAT 2)
- ZNF471 (zinc finger protein 471)
- ITGA8 (integrin subunit alpha 8)
- ASB3 (ankyrin repeat and SOCS box containing 3)
- ESRRG (estrogen related receptor gamma)
- DLG2 (discs large MAGUK scaffold protein 2)
- CMYA5 (cardiomyopathy associated 5)
- TRPM3 (transient receptor potential cation channel subfamily M member 3)
- GUCY1A2 (guanylate cyclase 1 soluble subunit alpha 2)
- NOPCHAP1 (NOP protein chaperone 1)
- ABCC9 (ATP binding cassette subfamily C member 9)
- CLASP2 (cytoplasmic linker associated protein 2)
- SPHKAP (SPHK1 interactor, AKAP domain containing)
- CTNNA3 (catenin alpha 3)
- FILIP1 (filamin A interacting protein 1)
- LRIG2 (leucine rich repeats and immunoglobulin like domains 2)
- GABRB2 (gamma-aminobutyric acid type A receptor subunit beta2)
- INTU (inturned planar cell polarity protein)
- RFTN2 (raftlin family member 2)
- HACE1 (HECT domain and ankyrin repeat containing E3 ubiquitin protein ligase 1)
- ERBB4 (erb-b2 receptor tyrosine kinase 4)
- ASPA (aspartoacylase)
- FGF13 (fibroblast growth factor 13)
- ATP1A2 (ATPase Na+/K+ transporting subunit alpha 2)
- JAM2 (junctional adhesion molecule 2)
- PLEKHA5 (pleckstrin homology domain containing A5)
- DIPK2B (divergent protein kinase domain 2B)
- SCAPER (S-phase cyclin A associated protein in the ER)
- SCN7A (sodium voltage-gated channel alpha subunit 7)
- NTRK3 (neurotrophic receptor tyrosine kinase 3)
- ICA1L (islet cell autoantigen 1 like)
- RAPGEF4 (Rap guanine nucleotide exchange factor 4)
- CKMT2 (creatine kinase, mitochondrial 2)
- ADAM32 (ADAM metallopeptidase domain 32)
- SPARCL1 (SPARC like 1)
- ZNF493 (zinc finger protein 493)
- LDB3 (LIM domain binding 3)
- RUNX1T1 (RUNX1 partner transcriptional co-repressor 1)
- ABCA9 (ATP binding cassette subfamily A member 9)
- ASTN2 (astrotactin 2)
- SORBS1 (sorbin and SH3 domain containing 1)
- STOX1 (storkhead box 1)
- ZNF483 (zinc finger protein 483)
- GABRA4 (gamma-aminobutyric acid type A receptor subunit alpha4)
- ARHGAP28 (Rho GTPase activating protein 28)
- MYO9A (myosin IXA)
- ZDHHC15 (zDHHC palmitoyltransferase 15)
- MCF2L2 (MCF.2 cell line derived transforming sequence-like 2)
- KPNA5 (karyopherin subunit alpha 5)
- ZNF91 (zinc finger protein 91)
- CYP46A1 (cytochrome P450 family 46 subfamily A member 1)
- ADCY2 (adenylate cyclase 2)
- PTCHD1 (patched domain containing 1)
- CDKL5 (cyclin dependent kinase like 5)
- PREX2 (phosphatidylinositol-3,4,5-trisphosphate dependent Rac exchange factor 2)
- FLT1 (fms related receptor tyrosine kinase 1)
- CFAP69 (cilia and flagella associated protein 69)
- CCDC171 (coiled-coil domain containing 171)
- MAGI2 (membrane associated guanylate kinase, WW and PDZ domain containing 2)
- RYR2 (ryanodine receptor 2)
- SCN2B (sodium voltage-gated channel beta subunit 2)
- PDZD2 (PDZ domain containing 2)
- GPR22 (G protein-coupled receptor 22)
- GALNT17 (polypeptide N-acetylgalactosaminyltransferase 17)
- ZNF519 (zinc finger protein 519)
